peptide-methionine (R)-S-oxide reductase activity
Escherichia coli K-12, Gene Ontology annotations

Catalysis of the reaction: L-methionyl-[protein] + [thioredoxin]-disulfide + H2O = L-methionyl-(R)-S-oxide-[protein] + [thioredoxin]-dithiol.

Identifier: GO:0033743
Synonyms: protein-methionine-R-oxide reductase activity
Parent terms: is a oxidoreductase activity, acting on a sulfur group of donors, disulfide as acceptor; is a catalytic activity, acting on a protein
Aspect: molecular function
Evidence codes: IBA biological aspect of ancestor; IDA direct assay; IEA electronic annotation

Genes annotated directly (1):
- msrB (methionine sulfoxide reductase B): enables, IDA PMID:11677230; IDA PMID:16251365; IEA; IBA
